Organism: Homo sapiens
Source: Harmonizome dataset NURSA Protein Complexes
Set type: protein complex
Association: protein-protein complex associations by identification of protein in complex recovered using IP-MS
Measurement: protein complex by immuno-precipitation followed by mass spectrometry

Genes (128):
HSPA1L SIGLEC6 GAPDH GTF2I NUCLEOLIN SYNE2 HSPB1 CLCF1 LAS1L EXOSC9 CNOT9 ANKS1A PLA2G4B MTREX CDC5L PUM1 RBM39 NUMA1 LCN1 LACRT PELP1 CIZ1 MYH9 CLUH UBQLN1
MCCC1 LYZ DOCK9 FLG2 MCCC2 HDAC7 DDX5 FHL2 NEXN TARDBP PARD6G MATR3 HSPA1A SF3B3 HNRNPM TOP2B YWHAE RAVER1 EXOSC2 DLAT TUBB3 PDHX LMNA EFTUD2 MAD1L1
DBT HSPA5 DSP PRPF19 SLC75A1 ACTG1 EXOSC10 NOP2 CNOT1 HSPA6 CNOT3 DSG1 TUBA1C METTL3 RUVBL2 UBC HSP90AB1 POLDIP3 HSPA8 TUBB STON2 EEF1A1 CRTC1 BAG6 RPLP0
RPS4X CCAR2 HNRNPU ITGA6 DDX21 NAT10 PCBP1 FLNA HDAC1 HNRNPK RUVBL1 RBBP4 ASAP2 ANLN DDB1 DLST NDRG1 MTHFS EEA1 PCMT1 KPNB1 SRSF7 ASB2 LOC645202 DCD
KIF23 TBL3 RBM26 PASK ACSL5 JUP VPS13D PTBP3 RPL7 DLD TRIP13 FUBP1 CNOT12 TUBB4B CHM PCBP2 GET4 HCN3 RFC5 MLX MKI67 RFC2 SYNCRIP RPL10A SPEN
ZFC3H1 VIM TOP2A

Gene list: BL9429 (C7orf20)
